# Ndn (necdin, MAGE family member)

Organism: Mus musculus
Source: RegNetwork

Targets (80):
Uqcrc1 Strn4 Ntrk1 Maged1 Dctn1 Ddx24 Cdh4 Ngfr Nefl Angptl2 Nucb2 Kif21b Thoc5 Myod1 Msx1 Hcfc1 Pcdh18 Fez1 Pex19 Dner Tada3 Ift57 Chmp5 Eid1 Itgb5
Ncoa4 E2f1 Iffo2 Tdp2 Tuba1a Dcbld2 Ccm2 Sobp Gnrh1 Nin Myl9 Sox2 Sirt1 Mcm10 Ttc4 Bbs4 Lamb1 Cdh2 Otub1 Fez2 Ndn Tyw1 Tbrg1 Wwtr1 Hap1
Rufy2 Pja1 E2f4 Cabp1 Mpnd Rcbtb2 Ctbp2 Chmp4b Cfap418 Dazap2 Nucb1 Stat3 Ppfia3 Tbc1d9 Msx2 Camk1 Cacybp Ncaph Pogz Iffo1 Rpl28 Mier2 Huwe1 Chd7 Rnf114
Nfx1 Myog Copb2 Cdh5 Med22
